# Elevated urinary 3,4-Dihydroxybutyric acid level

Organism: Homo sapiens
Source: Human Phenotype Ontology gene annotations

The amount of 3,4-Dihydroxybutyric acid in the urine, normalized for urine concentration, is above the upper limit of normal.

Genes with this phenotype in their diseases (1):
- ALDH5A1 (aldehyde dehydrogenase 5 family member A1): succinic semialdehyde dehydrogenase deficiency (OMIM:271980)

Identifier: HP:6000608
Parent terms: is a Abnormal circulating monocarboxylic acid concentration
